Organism: Homo sapiens
Source: DSigDB
Evidence: PubChem bioassay activity

Targets (1):
- EHMT2 (euchromatic histone lysine methyltransferase 2): Potency 10.6213 uM

Compound: L-glutamic acid
